Organism: Homo sapiens
Source: Harmonizome dataset TargetScan Predicted Nonconserved microRNA Targets
Set type: microRNA
Association: target gene-microRNA associations predicted using nonconserved miRNA seed sequences
Measurement: association by computational motif search

Genes (216):
OLFML3, NEK2, NPDC1, PLCL1, CD58, GNB3, LNX2, C22orf23, EGFR, NHLRC2, DDIT4L, LCMT2, FUCA2, RPP14, TRIL, SERPINB2, APOBEC1, DISC1, RLN1, USP48, OR7A5, SEL1L2, CACNA1D, KRTCAP3, PLEKHB1,
RNASEL, LCA5, RHOB, SP100, CES2, PPP1R11, ZFAND1, C8orf44, CYP4F2, INSM2, TCTA, GPX1, EGFL8, PSMB8, CYP4F3, FAT3, CNTF, PRICKLE1, MAL2, PRR11, SLFN11, ABCF1, PRXL2A, GOLGA6A, ZNF365,
MPEG1, CXCR1, DCAF16, SUSD3, BPY2, TEDDM1, ERG, ZNF493, CASD1, GOLGA6C, BPY2B, BPY2C, OTUD4, GOLGA6D, GOLGA6B, EOLA1, KSR1, THSD4, EOLA2, RPGRIP1L, UPF2, MBD4, ANTXR1, RAB11FIP2, USP46,
NR1I2, HRH1, FAABTP, HRH4, ANKRD28, ZNF664, CDH13, SPACA4, CERK, PLA2G6, PHKG2, OTULIN, CD300A, PPIA, PGRMC1, DSG2, IL1R1, AFAP1L2, GK, SUPT7L, C21orf58, KIF13B, NTRK2, TMEM181, CCP110,
ATF7, PRUNE1, VRK2, HDHD3, SLC22A15, KDELR1, KLHL42, RALGPS1, OGN, GEMIN8, FRAS1, NDC1, GBP4, SORL1, CHODL, INHBE, DPP10, ZNF469, CBR4, SLC29A3, AP2B1, KCNE1, BRPF3, SPRN, IPPK,
KXD1, PPFIBP1, MALL, MRPS25, CSRP1, HSD17B12, MGAM, PRKN, RASA3, CYP2C8, NUDT19, NNAT, ZNF737, ERVV-1, RAB3D, ELF1, OSBPL6, MRPL10, ITGAV, PAK6, UGT8, ANKRD18A, ZNF286B, ZNF286A, EMSY,
AGPAT4, ZNF654, NLN, NOTCH2NLA, TIGIT, CCDC57, KRT4, RPS24, OAS2, MTTP, SF3A1, NUP214, RAD52, PAQR3, ARHGEF35, KLRC4-KLRK1, SERF1A, ATP1B1, SLC26A9, RAB2B, KLRK1, SERF1B, VDAC3, ATG14, OXSR1,
SSR1, VPS26B, SCD5, KCTD16, RGPD3, PLB1, ZNF84, ADNP2, C1orf56, ALDH8A1, NCEH1, GABBR2, ZNF367, MRPL19, PCDHB13, ZFAND6, BTN3A2, RHPN2, BTN3A3, MTPAP, EPHA5, MVB12B, ENPEP, HSD17B13, ABRA,
ALKBH4, ZKSCAN3, CASQ2, MADD, MISO1, THBS2, TCF19, NOTCH2, CCR1, PDCD1LG2, SMC4, ACKR4, VAPA, LARS2, PDZD2, PCSK6

Gene list: hsa-miR-4727-3p
Link: http://www.targetscan.org/cgi-bin/targetscan/vert_70/targetscan.cgi?mirg=hsa-miR-4727-3p
